late endosome to vacuole transport via multivesicular body sorting pathway
Candida albicans SC5314, Gene Ontology annotations

The directed movement of substances from endosomes to vacuoles by a pathway in which molecules are sorted into multivesicular bodies, which then fuse with the vacuole.

Identifier: GO:0032511
Synonyms: endosome to vacuole transport via MVB sorting pathway
Parent terms: is a endosome transport via multivesicular body sorting pathway; is a late endosome to vacuole transport
Child terms with annotated genes: protein transport to vacuole involved in ubiquitin-dependent protein catabolic process via the multivesicular body sorting pathway (14)
Aspect: biological process
Evidence codes: IBA biological aspect of ancestor

Genes annotated directly: involved in, IBA (7):
CAALFM_C111920WA, CAALFM_C405160CA, CAALFM_C602180WA, CAALFM_C703970CA, CAALFM_CR03130WA, CTA1, SNF7

Further genes annotated to more specific terms (13):
BRO1 CAALFM_C402920WA CSU57 GGA2 HSE1 VPS2 VPS20 VPS22 VPS24 VPS27 VPS28 VPS36 VPS4
